# rhizomelic chondrodysplasia punctata type 2

Organism: Homo sapiens
Source: Alliance of Genome Resources disease annotations
Evidence codes: IAGP association of genotype and phenotype; IEA electronic annotation

A rhizomelic chondrodysplasia punctata that has material basis in autosomal recessive inheritance of homozygous or compound heterozygous mutation in the GNPAT gene on chromosome 1q42.2.

Associated genes (1):
- GNPAT (glyceronephosphate O-acyltransferase): implicated via orthology, IEA based on Gnpat (Mmu) | implicated, IAGP

Identifier: DOID:0110852
Synonyms: Chondrodysplasia punctata, rhizomelic, due to DHAPAT deficiency; Chondrodysplasia Punctata, Rhizomelic, Due To Dihydroxyacetonephosphate Acyltransferase Deficiency; DHAPAT deficiency; Dihydroxyacetonephosphate acyltransferase deficiency; Glyceronephosphate acyltransferase deficiency; Glyceronephosphate O-Acyltransferase Deficiency
Parent terms: is a rhizomelic chondrodysplasia punctata
